TCF3
Homo sapiens, Harmonizome dataset JASPAR Predicted Human Transcription Factor Targets 2025

transcription factor 3. This gene encodes a member of the E protein (class I) family of helix-loop-helix transcription factors. E proteins activate transcription by binding to regulatory E-box sequences on target genes as heterodimers or homodimers, and are inhibited by heterodimerization with inhibitor of DNA-binding (class IV) helix-loop-helix proteins. E proteins play a critical role in lymphopoiesis, and the encoded protein is required for B and T lymphocyte development. Deletion of this gene or diminished activity of the encoded protein may play a role in lymphoid malignancies. This gene is also involved in several chromosomal translocations that are associated with lymphoid malignancies including pre-B-cell acute lymphoblastic leukemia (t(1;19), with PBX1), childhood leukemia (t(19;19), with TFPT) and acute leukemia (t(12;19), with ZNF384). Alternatively spliced transcript variants encoding multiple isoforms have been observed for this gene, and a pseudogene of this gene is located on the short arm of chromosome 9. [provided by RefSeq, Sep 2011] (NCBI Entrez Gene Database, 6929)

Link: https://ncbi.nlm.nih.gov/gene/6929
Set type: transcription factor
Association: target gene-transcription factor associations predicted using known transcription factor binding site motifs
Measurement: association by computational motif search

Genes (2500):
H3C7, TFDP1, VDR, P2RY8, TSPY10, EPPK1, GTPBP6, H4C15, KRTAP5-11, PRKAR1B, RFX2, KRTAP10-11, MOCOS, SLC38A1, H2AC11, TRPV3, GLIS2, ZP4, ASMTL, PRR20E, SRMS, CCDC166, KRT3, EDF1, ZNF835,
COBL, UBL4A, RGS9BP, ACTL7B, FZR1, KRT13, ASTL, CDH15, SCGB1C2, NME3, SEC14L2, ATP2B4, ITM2C, SCGB1D1, DAND5, TEX28, TKTL1, LYNX1, DDX28, SFTPA2, TSTD1, KCNH8, POMGNT2, UBE2L3, LDHAL6A,
TGFBRAP1, TIMCC, DCDC2C, MROH6, MARCHF9, C2CD2, SLURP1, EGFL7, USP48, GOLT1A, KCNJ11, LMBR1, ZNF667, ECI1, CYP2W1, CFAP298, CFAP298-TCP10L, PDE4C, TERT, TAPBPL, GPNMB, INMT, TTC6, GOLGA6L22, ENO1,
LRRC26, TOM1L2, ETF1, RAB40B, ENTHD1, SCARA5, LRIG1, P2RX5, NR0B1, BCL11B, TMTC1, WNT3A, FLII, CTAG1B, ZKSCAN2, FXYD2, PROC, KIF20B, ATOSB, FAM25G, PRDX5, MPO, PRSS8, DUSP13B, LDLRAD1,
PRAMEF19, CT45A8, KRTAP9-7, GDE1, RHPN2, SLC7A4, KRTAP5-2, BOD1L2, MRPL30, GPM6B, REPS1, BTBD6, NANOS1, APOL2, GPR179, PRKCSH, KRTAP5-7, PWWP2A, TACR1, MCTP1, GNB1, GPS1, ST20-MTHFS, CBFA2T3, LILRA6,
NOXA1, ANXA8L1, IGFN1, IL9R, TMEM204, MRPS34, SAP25, ZCCHC2, YDJC, FHL2, LOXHD1, C1QL1, ENTPD6, PRDM4, PPP1R13B, TELO2, OBSL1, LMO1, TEF, EPHA6, TMTC4, COL4A4, COL4A3, NRAS, STAB1,
GOLGA6L25, PNPLA5, KRTAP10-10, WFIKKN1, PRPS1L1, NOA1, POLR2B, BCL2L12, UCMA, RNF14, GJA4, FFAR3, UNC93B1, PPIL6, SLC1A6, KRTAP12-2, MPC1L, WFDC1, LYNX1-SLURP2, KLHDC3, SPNS1, CASTOR1, FAM20C, TLX2, DRC3,
EEF1AKMT4-ECE2, SEMA5A, GDNF, SMG5, TMEM79, EPS15, CALY, NBPF1, ARHGEF39, CASKIN1, H2BC4, ZNF212, HUS1B, KYAT1, ALK, UQCC2, SACK1H, ASB13, CNKSR3, MDK, PTTG1IP, ANKS6, NDUFB8, TRIM10, PTPRN,
BOLL, TARBP1, TMED1, SLC41A2, LMNTD2, EIF4G2, CTAG2, TFR2, CREB3L2, AKR1D1, ECHS1, SMARCB1, POTEF, TWNK, DACT3, RARRES2, MYO1E, MYZAP, SHOX, CRACDL, CCDC154, CD209, ERLN, TMEM213, KRTAP9-2,
CLUL1, CERS3, FYB2, SLC22A2, SLC4A1, CGREF1, CEP131, DHX58, TAC3, EIF2AK2, TRAP1, TMED4, PRSS50, SAC3D1, FOXI3, SH3GLB2, TMEM52, SLC29A2, SCYGR7, KRTAP10-8, LY6D, RAB11FIP1, CCDC106, OXTR, PRKACG,
TIMP2, SF3B2, APOA5, H2BK1, CNGA4, FHIP1B, SLC47A2, ANO9, SCYGR5, TPSD1, SEL1L3, FLT3LG, ILDR1, EXD3, FAM184B, MAPRE2, IMMP2L, NFE2L2, ANKRD44, DDX51, SEMA3G, EME2, CORIN, MAN2C1, DDX18,
GAL3ST3, IQCN, FYCO1, SOCS1, TACSTD2, PRTN3, STK39, SACK1E, ZNF367, KLRG2, PGLYRP4, GALNT18, PF4V1, CLEC18C, FADS6, RAB4A, HERPUD1, RASD1, TRIP6, RASGEF1A, HRNR, KRT5, ACP6, ACTL7A, KCNH2,
PLIN5, BUB1B-PAK6, DGAT1, RBFOX2, PML, SMIM1, RHOD, KPNA7, CLDN3, SLC75A1, ZNF692, NTN4, KRT76, KCTD11, DDTL, SLC9A7, AK1, SPAG9, AKNAD1, CLCC1, C1QL3, SLC46A1, POLK, MMRN2, RAPSN,
DGCR6L, TAS1R3, PITPNB, SLC6A20, GRN, DNER, FAHD2A, PADI6, PABPN1L, SERF2, ELL3, MC5R, LRRC45, MAGEC2, CD300C, EIF3G, IMP4, ATP2C2, THOC3, APOL4, COL9A2, KBTBD3, PIM2, POLD4, FBXO41,
HRAS, DDN, VPS16, SLC7A5, DLL1, NSFL1C, FOXN1, NHLRC1, RAP1GDS1, GAREM1, FBXO33, MYBBP1A, PCDH8, PTPMT1, CELF1, RGS11, TMEM184A, SFTPC, OTOP1, RNASEH1, CTAG1A, FAM216A, TREM2, ASPH, TSNARE1,
ANHX, RAMP3, XRCC2, MRPS35, GPR68, CD8B2, FAM174C, MYCL, KRT80, FKRP, VPS26B, UBTD1, SFTPD, CENPM, SMIM45, UBE2M, NADK, GALP, RRAD, SSX2IP, HSPA14, MSANTD7, FTCD, DPEP3, HMX3,
POTEB3, LTB4R, CIDEB, SAR1A, ACACB, LRRC47, GLP2R, GSG1L2, TNFRSF18, BNIP3, SEC14L3, RIN1, CRTAC1, ACTG1, PLD5, SEMA6B, NPY2R, RNF126, SOHLH1, TREX2, CCDC187, LZTS1, PPP4R3A, GALNT5, NAPSA,
AREG, NOP56, VPS26C, OR10H1, USP4, NTMT1, DPEP2, RIMBP3C, MOB3B, SC5D, ENDOU, CD248, LHFPL3, FCRLB, KCNG2, KLHL35, TEDC1, WDR38, FBXO44, SOST, ERG28, LCN10, DUS2, SLC26A6, MTA1,
HLA-DQB2, ZBP1, RALGAPA1, DMKN, OPLAH, KLF18, DSC3, AGAP9, MICALL2, CTSE, AGAP5, TMPRSS12, EIF5AL1, OR6J1, CX3CR1, PRAMEF18, ATAT1, KRTAP9-9, CST5, KRTAP9-4, TIMM13, FIGLA, IGFALS, SOWAHB, TNS1,
MORN3, PIRT, LGALS9C, MUC6, CST4, INHBA, BRF1, PLD6, CDCP1, HYAL3, NAA80, HMMR, KRT6B, GINS1, FOSL1, CHLSN, NALCN, KRTAP9-3, ECHDC3, RBL1, HS3ST1, SSH3, GNAS, JRK, DOCK11,
SPTB, ADAMTS18, JAG2, DSCAM, SCARF1, SAPCD2, ASB2, NEK10, CCDC146, OPRK1, SLC52A3, HEY2, HECTD4, EVPLL, RETREG1, CENPVL2, FAAP100, NPPB, RAB6B, GIT2, SLC48A1, MTMR7, ZNF324, FAM111B, PNKD,
TMEM238L, MOGAT3, RANBP1, TMC6, NPIPA2, DYRK1B, CDK10, RTKN2, PPP2R3B, ARID3A, OR2V1, TPM3, ADTRP, HAX1, MAP7D2, PACSIN1, AGPS, MRPL40, SPPL3, LAMP1, ADAMTS16, GJA3, TRMT61A, TPSG1, FTCDNL1,
GRIPAP1, FAM9A, SYNJ2, TDRD5, FAM78A, AK3, NOC4L, FMNL3, CPT1A, CAPN8, ACAP3, CLCF1, PHF10, IGFBP3, DEAF1, SCAP, SLC25A1, LRATD2, FAM240C, IL10RA, KRT6C, USP32, SMIM44, AVPR2, COL5A3,
INSL3, FBXL8, NPAP1, RRP7A, MAMDC4, ABCB6, DNAJC5, MCCC1, DHH, WFDC5, BEST1, NPM2, GGACT, MAP3K9, NPM3, KRT85, AIFM2, ANKMY1, EIF3CL, DMBX1, RNF103-CHMP3, TRAF5, THAP8, WDR62, ALDH18A1,
PARP1, PTGIR, CST2, RSL1D1, IL2RB, ACTR3C, SLC6A4, AGA-DT, PRODH, NPIPA6, LIMCH1, PDCD11, ATP5MK, KLHL18, COX7A1, TPRG1L, KIF12, LHX6, TMEM114, FBXL15, RPS29, ATP6V0A1, PIAS4, AURKAIP1, FGF22,
ACER2, SLC7A8, CAMK2A, NSUN5, RERE, TNFSF14, TNFRSF14, OTOP2, LOC107987479, SNAPC2, QTMAN, BCL2L10, SLC15A4, GOLGA8B, SYP, DMPK, MFNG, ICMT, NPY4R2, LEFTY2, EBNA1BP2, RGS8, EPX, GNB1L, RTL10,
GNAT1, SPA17, IGSF3, PYGM, TPST1, ATP6V0C, CACNG5, KREMEN2, SVIL, APOBEC3D, SPRTN, NCBP2L, RHOT2, SFTPB, ABCA3, TECPR1, RLN2, COLEC12, BRICD5, ATG16L1, UQCC3, GUCA1ANB-GUCA1A, STOML1, ARHGAP9, CEBPE,
IL3, LRRC8D, CLPTM1L, PHLPP2, ACADVL, SMARCD3, SPTBN5, TBC1D28, AMT, MUC21, RABGGTA, DENND2D, ZKSCAN7, PCBP1, ZNF146, GET4, PNMA3, ANKRD37, GSC, BOLA2B, TAF10, PTPDC1, BATF3, TUBB4B, G3BP1,
RNF212, ATOH7, PRDM12, RITA1, ATG16L2, ARHGAP22, ABCC4, BICD2, SLC25A6, MEGF11, ATP9B, RSPH6A, SRSF1, UBR4, TENM4, MMD, PHPT1, QDPR, PALM3, NIBAN3, MTUS1, HRURF, VAV2, EXOC2, TRIM3,
ZNF160, ZNF593OS, ISG20L2, CHD6, PABPC1L2B, FAM47E-STBD1, KRT6A, SLC60A1, PIGM, INF2, TMEM235, SYCE1, SUSD2, NADK2, CAMKK2, CHST10, SEPSECS, IRX1, SCO2, MORN1, POLR3A, CPLANE2, FAM181B, TTC9, FOXB2,
TEX29, SIRT7, LPAR2, DDX4, S1PR5, DHRSX, SLC2A8, UROD, CTDSPL, G0S2, CDNF, IFITM5, RAB29, TMEM175, GAK, GNG13, LGI3, TMPRSS4, ARL16, TGFBR3L, PTCH2, CCDC169-SOHLH2, CISD1, AHI1, ZNF41,
SS18L2, SH3BP2, SSTR2, MMACHC, ALDH1A2, VPS28, PCYT2, LRRC61, FASN, POLRMT, PRSS53, JTB, ZIK1, NLRC5, RGS14, GSC2, PPP3CA, PDE6B, ANP32E, TPGS1, PEPD, MAN1C1, CYP51A1, KCNQ4, QRICH2,
MMP28, TRMT11, ADAMTS17, NEFL, EXOC8, MYCBP2, OXT, CADPS, TRIM47, ARF3, ISY1-RAB43, TMCO4, FAM193B, NARS1, VSTM1, CSHL1, TMC8, HTR3C, SORCS3, ADIPOR1, TMEM132D, SPIN2B, PLCB4, MCM7, IGF2,
MPZ, HYOU1, LRP12, STAU1, RNF216, KRTAP16-1, NOB1, FRMD3, EIF3K, MAP4K1, GARIN3, RCAN1, UCN, KDF1, ALG3, EEF1AKMT4, PSAPL1, TIRAP, UROC1, CAVIN1, GRK6, B4GAT1, SHMT1, POTEG, CFAP92,
ALG2, SEC61B, ZC3HAV1L, EPS15L1, GFOD2, SLC22A17, RIMBP3, SPATC1L, FAM219A, CPNE1, CD300LF, MEOX1, FAM168A, SDR42E1, CLDN19, TCFL5, ABCE1, N4BP1, MAP4, KIF17, TMEM141, SPINT4, FAXC, VOPP1, SH2B2,
MUC4, DEFB1, ATP4B, DCAF8, CELA3B, MUSK, KRT1, SBDS, NXPH2, TBXA2R, SCRN2, MPV17, SOAT1, PANX3, TEDC2, LLGL1, KLHL30, SCARB1, ACTN3, ITGAL, PPP2CA, APOE, ZBTB47, MATK, ONECUT2,
KRT77, SHANK2, SARS1, CAPN10, ELOF1, SLC38A3, RIMBP2, PPP1R9B, IGLL1, MARCKSL1, LRRC8E, ABCC12, LCK, PKD1L2, CLIP2, POLA2, POGLUT3, INSL5, TENT5A, TTF2, CSDC2, ANKRD13B, VMA22, EPB42, AIG1,
UNC13D, SMIM22, SEPTIN12, ITGA11, EPHA10, SLC49A3, SLC7A11, ATXN7L2, PAIP2B, SH2D3C, PHF2, C1QTNF1, H1-8, EPHA1, OCIAD2, LPIN3, CEP170B, NMUR1, NRN1L, GPR108, ADAMTS4, SPAM1, HACL2, GKN1, ST8SIA2,
HSPB9, MMS19, IL4, HECW2, SAA2, AIRE, RGPD1, NACAD, PSMG1, CDYL, PSTK, CYP2A6, FOLR2, ZBTB6, SMIM29, NUP88, CT45A7, GYPE, SUPT20HL2, KRTAP9-1, ARC, MIF4GD, MISP, CSTB, SCYGR1,
KRTAP9-6, GRIFIN, MFSD8, ERCC3, CEL, LMTK3, DIRAS2, LIMS2, PRDM2, JAKMIP3, CABP7, JUP, TEX38, BEAN1, ARRDC5, ZNF671, FBXL20, HAGHL, FXYD7, SPDYE1, MRPL14, USP14, POLG2, STAU2, ABHD12,
PAIP1, FAM236C, KRTAP3-1, FRMPD1, SPATA25, DEFB124, SLC23A3, NDUFAB1, NAPRT, RC3H1, TEKT5, USP36, ADAM12, ITSN2, PSMF1, LTA4H, ACD, PSIP1, ANGPT4, FYTTD1, PTGER1, APOBEC3G, NCMAP, STMND1, KHDRBS2,
ZNF875, LRRC37A3, HDDC3, ZNF319, PPP1CB, TMEM184C, ZP3, TMEM210, PRR36, KCNB1, RAB35, CENPS-CORT, C1R, SFTPA1, ADARB2, LPIN1, MSANTD4, SUSD3, SEMA4D, GPR35, THEM5, NPC1L1, CYP4B1, MYBPHL, STMN1,
RTN4RL2, SNAPC4, FOXP1, ALDH3B1, SMCO4, FOXRED2, PATZ1, FBXO15, IQSEC2, HAGH, FAHD1, MMP15, PIK3AP1, ATP8B3, KIAA0930, TRIM35, PTK2B, MTHFSD, TIMP1, CSNK2A2, ARHGAP20, PIP5K1B, USP6NL, CXCL16, COL6A2,
NPDC1, ESYT3, NR3C2, GJB6, MXRA8, GBX1, MICU2, CACNB1, NUDCD2, HCN4, TNR, HEBP1, DDX3X, RBM47, TLE2, SECISBP2, ABCC5, RACGAP1, FAM124B, ABR, CHRNA4, LRFN1, ARHGAP27, SERGEF, MCRIP1,
GCFC2, RNASE12, LRRN4CL, GRM5, ZFAND4, NPPA, MKKS, BEST2, ALPP, RAPGEF5, PHLDA3, NTNG2, DCHS2, KLHL26, MIA3, UCHL5, FAM131C, ORAI2, DCLK3, JMY, DMGDH, PRICKLE1, LRP11, MRPL24, PLEKHA6,
FBXO7, SNX4, NGF, IFNL3, NUP210, FREM3, CAB39L, ANKRD34B, SCYGR8, SYT4, POLR2E, SBK1, DGKD, PLEKHM3, ARMC7, D2HGDH, FBP1, TRABD, ZMYM1, CCDC93, IGSF9B, TRPV6, TMSB15C, LYSMD4, MPST,
FA2H, BSPRY, FBXO32, ADM5, CSGALNACT1, SCN9A, TMEM253, CYB561, NANP, ATL3, TMEM117, CENPVL3, CAMKK1, FITM2, AWAT2, ARTN, RHEB, SPDYE2B, SPDYE2, NOM1, FMO5, IZUMO2, PLXNB1, RPEL1, ESRRA,
DENND4A, LRCH2, TFEB, PPP6R1, LMBRD1, ARNT2, KNSTRN, MCHR2, SNX29, PMPCB, CD96, H2BC17, USP38, PIK3CB, ABCB10, TKTL2, WDR1, ABCC3, INO80E, MAGI1, IPO9, NHERF1, TOLLIP, PRAMEF26, GLI2,
CIMIP2B, ZFR2, CEMP1, MYO5B, TRIM22, MPDU1, CPSF7, SDHAF2, TMEM89, PIK3R5, EPC2, PROM1, UNC13A, CCDC28A, COL8A1, ABCC8, PGLYRP1, P2RX2, ATXN7L1, RO60, GFRA3, COMMD7, CXCR1, YBX2, CDH17,
ARL11, CES3, TMEM182, SLC67A2, DOCK2, SZT2, MED8, NRBP2, ZMYND10, PCNX4, ABL2, GPR3, MSANTD1, TJP2, LRR1, GLRX2, SEC11A, HCN2, TMEM221, CCDC69, CENPX, CTSG, TAFAZZIN, DEF8, PLXNB3,
LILRA4, DPT, EPB41L1, GPAA1, GPR75-ASB3, ATP5F1B, CIMIP2A, CLTB, NSMCE4A, TMEM238, SLC28A3, UXS1, ACSM2B, MNX1, YPEL4, CIRBP, RASSF2, DPF3, SLC24A4, PRELID2, MTMR12, AGXT, ST6GAL2, MAFG, TRAPPC2L,
FGF17, FAM89B, KRT17, HVCN1, RELA, NUP62, NBPF11, TENT5B, RIN3, ZFAND1, MBD1, SULT2B1, CREG1, DICER1, CNTNAP1, ERICH1, METAP1, NRIP3, LOC102724428, LRRC55, AFTPH, FAM151B, LRRC14, RECQL4, LILRA5,
TARP, TBC1D9B, RLN1, CSTF1, FANCI, VGLL3, CD68, TMEM252, SLC43A2, RNPEPL1, LY6L, ADAMTS13, TICAM1, C2CD4D, TUBGCP2, FAM135B, TMX1, ECT2, ZMAT3, MRPL12, GPR78, BIN2, SELENON, FOXA1, SCAMP4,
SERPINA10, H1-10, PROZ, GPD1, XRRA1, SPCS2, SBNO2, ZNRF4, LRIG3, TMEM61, BCAP31, SPMIP5, BRPF3, CCDC68, FCN2, TMEM86B, E2F2, KRTAP12-1, NTRK1, IGFBP2, GAB3, CPNE2, WNT6, SLFNL1, CSRP1,
MYOG, MYBPH, FABP12, MRPL36, ANXA3, FAM178B, TBC1D3G, DUT-AS1, CFAP100, NOP2, RASGEF1C, ARPIN-AP3S2, ARHGAP12, EIF5A2, LY9, MACROD1, RRP1B, ARMC2, SDC1, PIM3, SLX1A, SLX1B, PNMA6A, NGB, CRH,
SLC1A2, GNG12, SETD2, SLC35A2, CHRM1, MZB1, LHX9, NOTCH1, DOCK10, RAB3A, METTL26, OVOL1, MLXIP, RDH5, CCNI2, INO80D, PGM2, CDC25A, HSFX1, LEPROT, ZNF510, DGKG, SSBP4, SNX5, NT5C,
AXDND1, CHIC2, UROS, DPY19L2, NTSR2, KDM6B, ALDH2, ZFP57, EGR4, SMAD9, CHRAC1, PXDNL, WDR82, PUS7, CNIH1, GATD1, STXBP6, EGR2, MIIP, JUN, PLPP4, ARAP3, CPSF3, CD79B, QRICH1,
PITPNM2, CCDC194, MLXIPL, TENT4A, ILF3, TBC1D17, DNPH1, RPL8, RICTOR, OCA2, TEAD1, CDK5RAP3, MYLK, STUB1, SSBP2, KCNE3, HEG1, TEC, ASIC4, BRAF, APOB, JPH1, FBXL17, UNCX, HSF4,
COXFA4L2, ACOT11, ABCF3, SPDYE10, ZNF416, SPDL1, PDHA1, FAM53B, HMGA1, GEMIN6, SRSF7, STXBP5, H2AB2, TYSND1, PPP4R1, APRT, SNTA1, TASP1, TRPV4, MCRIP2, DMXL2, TMUB1, MOSPD1, SIGLEC14, SIGLEC5,
SPEF1, METRN, LGALS3, ITGA5, NACC2, HECA, HECTD3, ADGRL4, TRAF3IP2, RDH14, ZFPM1, SPTBN4, GP6, FASTK, BPIFB2, KCNS2, ADCY7, ELL, ZZZ3, PDE1C, ELFN2, TSPY8, TSPY4, NPIPA8, PIWIL3,
TSPY9, COMTD1, TMEM132C, SMURF2, FFAR4, TMBIM1, SHISA8, CSP2, TRIML1, ZCCHC12, TTLL9, DUSP15, CCNQ, EEF1D, CD47, KHDC4, MPHOSPH10, MCEE, CCDC175, NKPD1, ANAPC10, ALYREF, GIMAP6, HES5, RNF40,
ANKRD63, RAD51, SMAD2, DSN1, ARL4C, GALK1, NUMA1, TOX2, NDUFS3, PLA2G2A, FGF9, REEP6, RRAGD, SLC22A31, REEP4, ACOT9, TUBG2, PLGRKT, IRF5, GADD45GIP1, MAPK3, WDR86, ZNF239, MTA3, PTGR3,
NAPG, BEX5, IGDCC4, CBLN1, CERK, PRKAA1, OSBPL2, NBPF10, DUOXA2, BRSK2, TMEM203, NDOR1, PDLIM1, LAPTM4A, PLPP2, ARHGEF35, PLK5, CHMP4B, PDCD5, PPM1B, SMIM10L2B, PSMA5, GLG1, KATNB1, PICALM,
MIS18A, ABHD1, CCHCR1, TRAM1, TRAPPC10, DPP6, EIF2S3, VMO1, SMTNL1, GLYATL2, KRT18, ZNF74, SPACA7, GALNT9, PRSS38, CHML, SNX33, TTC9B, MISP3, CDK2AP2, EFHD2, PDIA4, PDK3, CDK20, MYPOP,
GALT, ARHGEF7, KHDC1, LCN1, OSBPL7, EHD3, CAPN14, B4GALT2, RBFA, PLEKHG3, IGF2R, ZMYM5, PROP1, SPMAP2, DLL3, USF1, NFU1, RAB3IL1, MBOAT2, UBE2Q1, RAC2, PRKAG3, ZBTB18, TRMT112, SUPT20H,
PLEC, PRKD2, EFEMP1, IRF2BP1, ADIRF, RNF4, UBALD1, LRP5, BTBD9, SH2B3, GRM8, SLC12A3, ADAM10, AADAT, SH2B1, RAB10, PPARA, GABRA3, MZT2A, HUWE1, DRC4, COL19A1, CCDC158, CD164L2, ABI1,
YARS2, CYP2B6, ANO7, TMC2, CARS1, RXRB, ADRA1A, SHC3, MAD2L2, MYNN, HDAC10, P4HA1, ITGB1BP1, ROCK1, KIF3A, HAUS6, KCNMB3, ADGRL1, SBK2, TMEM215, SH3BGRL3, SIX6, ENTPD8, H3C13, VEGFD,
ACY3, HERC4, FRMD4B, GH2, DLL4, SLC66A2, KIF6, CPOX, TUFM, RER1, CNBD2, TEX15, KBTBD12, SLC6A7, MIURF, EPB41L4B, SH2D3A, MMP3, GGN, PLA2G2E, SIGMAR1, TCP11L2, ACTA1, GPX7, AKNA,
VTN, CYB5D2, DCUN1D3, ERI2, ZNF43, CCER2, SLC30A1, CLCN7, PLEK, GRIN2A, GPR151, BAG1, GOLGA3, ALKAL2, FGFR3, SHARPIN, INCA1, CYP26B1, CLSTN1, NAIF1, SLC25A25, SCD, SAAL1, ADCY1, CEND1,
FSD1, SPATA20, PRKAR1A, KRT28, SDF4, CLIP1, ABTB1, PGAM4, VWF, NSMCE3, HS6ST1, SND1, SRRM5, DNAH2, TSPEAR, ZNF70, TLR9, ARLN, CHD9NB, TMDD1, PMEPA1, SPPL2A, ASPHD1, INTS15, KCP,
KLHL3, CEACAM16, MIS12, GABARAP, FAM110C, APLN, DTD1, WDR97, CCDC141, CACNA2D4, APBA1, LYZL4, ALKAL1, OAT, TSSK3, PRR15, PSAT1, TMEM201, NLRC3, POLR1A, TTC21A, BOC, MMP1, IP6K2, SHD,
C1D, DOCK5, TIMM22, TMEM126B, CYTH3, NAGK, COA8, VSX1, TNIP2, INPP4B, NECTIN4, NFYA, AMH, PLCG2, GNG3, RNF39, RILPL2, STXBP1, ZIM2, PEG3, PDZRN3, LIMA1, MRPL41, MVP, IQCF6,
PTX4, PLIN4, HDHD3, COL12A1, DPY30, APOBR, WFDC6, NOL9, MYO1F, HMX2, DMAP1, SPATA22, SSRP1, PRDM11, MT2A, PKN3, SNRPD2, SERPINA1, CD82, BAG5, FAM76A, ARSJ, RHBDF2, SYTL2, ZKSCAN5,
TBX2, TGIF1, BMP2K, KIF26A, ESRRB, POLGARF, MAT2A, PECR, TTC24, POU2AF1, GPBP1, WEE2, KRT24, CHODL, ECEL1, PRLH, AK5, SGPP2, PHGDH, MAGI2, ZDHHC24, PKNOX1, KRT2, PYDC1, CEACAM5,
CTRB1, ZNF250, CNOT6, CFAP157, BAIAP2, CSF1R, FEM1C, NAA30, MICOS10, SCN2B, HPCAL1, HIPK1, FOXO3B, ZBED4, FCRL6, LYZL6, TENT5D, USP12, EBF3, DCUN1D2, SLC9D1, ATP8B1, ZDHHC18, ANAPC1, APOC4,
SH3BP5, COLEC11, CADPS2, SENP7, PRODH2, USPL1, FSCN1, EDEM2, SEMA3B, VPS72, ADSS2, ITGB5, TMPRSS5, AK4, CELA3A, MPP2, KRT9, KRT4, PPP6C, TRPC4, FBXO22, SCAI, LTBP3, OR1F1, NUTM2F,
PPY, KRT37, TBC1D4, NFKBIL1, UNC13C, SOX15, IQCB1, PHOX2A, ZNF415, TAF11L7, PCDHA4, ESPNL, HNF1B, SLC35A4, KLHDC4, NISCH, PHF23, RREB1, SMOX, LRFN3, GRK1, TAF11L9, TAF11L10, BNIP5, TRRAP,
MGAM2, DOP1B, TRIM32, POLR2J3, SSNA1, RNF225, PITX3, GAN, ARHGAP33, SCAMP3, LY86, HSPA12A, IKZF1, BBC3, CPNE6, USP50, ZNHIT6, BTBD2, SLC2A5, MINDY4, BTN2A1, USP34, UBE2S, BSPH1, DEFB135,
MRPL3, ATP1A4, RBM15B, SEMA4C, CYP3A7-CYP3A51P, WIZ, CNOT6L, UACA, MFSD6L, PTCHD3, PLA2G2F, MAB21L4, SLC12A7, GPR143, SHROOM2, WDSUB1, SFXN4, MYH14, NUDCD3, GNPDA1, RPL35, NHSL1, AEBP1, TRMT2B, MAP3K1,
EPS8L1, PLEKHD1, GDAP1, RPLP2, TESC, ZNF142, PNMA6F, RASEF, KRTAP9-8, FGFBP3, TLR5, PPBP, ZNF25, S100A9, NRN1, DYM, SIRAL2, ABHD18, FNDC11, BTBD17, TTLL10, CACNA1H, FARP1, RORB, CST7,
PROSER1, NHLRC3, SLC12A1, SLC7A1, PPA1, KRTAP4-9, TM7SF2, CDK3, OTUD7A, XKR4, IPO8, MAP3K15, SIM2, TINF2, MRGPRE, CELA1, KRTAP5-10, NIT1, PFDN2, KRT16, FUT2, AP2S1, TNFRSF13B, PLCXD1, PRRT3,
IL7, DDIT4L, PLIN1, NUBP2, KCNAB2, CHI3L1, TVP23C-CDRT4, CST3, GRTP1, FBXO3, TERB1, GHRH, SLC25A41, RAX2, SQOR, TEKT2, ZNF782, PMVK, ZNF696, ADAP1, UHRF1, FAM180A, COMP, DAOA, AATF,
KPNA4, ZC3H8, CYGB, KLHL34, SIGLEC11, TIMM21, NIBAN1, AMIGO1, OR2A12, ELMO3, NFILZ, KIF9, GGTLC3, OLFM1, GPM6A, SEC16A, MGAT4D, SLC25A4, ZNF180, IP6K1, RABIF, CENPU, PSME3, BMP7, ZNF678,
NTN5, MDP1, PURG, WRN, FGF8, FOXA2, ARL8A, GPR155, CAPN7, DLGAP3, NPAS2, HACE1, FIBCD1, UBE3D, KIF13B, CDH4, S100A14, RDM1, CEP19, PPP1R1A, DNASE1L2, TBC1D3I, ABCA2, KRT78, PDF,
MOK, CABLES2, ROBO3, CLEC18A, RNF145, TMEM63A, SPG21, GFUS, SCRIB, CISD2, CAMK1, ELAC2, LCE2D, CEP152, TP53RK, PIP4K2B, HSPBP1, SLAIN1, SPI1, ANGPTL4, OVCH1, NCR3LG1, CSPG4, RRAGC, EIF4EBP3,
TRPC4AP, ETHE1, MMP17, HIRIP3, PHF7, SLC10A4, DDX55, PHIP, OR2AJ1, TMBIM6, TADA1, SYF2, CBARP, TOP6BL, RAPGEF4, B3GAT1, EPB41L3, SLC25A37, CEP76, LHX4, ARMCX2, CBR3, CCDC86, RSPO1, COQ9,
CIAPIN1, GATA1, APOBEC2, ADARB1, VN1R2, TPCN2, UBA6, ZNF717, ABLIM2, EXOC5, CMTM2, CLEC2L, TESMIN, CHRDL1, H2BW1, IL19, EPHB3, BHMT2, AP3M1, OR3A2, EIF6, TMEM181, ANKRD18A, CBR1, ATP6V1C2,
SCNN1G, DET1, GDAP2, CDKN1C, TCERG1L, KCNH3, SLC22A16, RASL10A, TSNAX, HCRTR1, MCM9, KRIT1, ANKIB1, GALNT8, FBLN2, PDE7B, TMEM160, CCDC78, GRM4, SPRYD3, NBEA, SLC17A5, NODAL, SKA1, SAFB,
EPHA2, CNMD, MIEF2, METAP1D, TEX261, BRAT1, IFFO2, HES4, SF1, PTPN1, ZNF555, NPIPB2, RPAIN, KCNA2, TRMU, ZBTB1, AK8, ARPC1B, PRIMA1, CAMKV, CATSPERQ, ZFP36, PALD1, GALNS, LACRT,
BHMT, ASB6, TMEM92, DRAP1, FREY1, PDZK1IP1, EPN3, PADI3, BPIFA1, SKI, PLA2G4F, KRTAP12-4, MB21D2, APOA4, FAM90A11, DAPL1, KIFC3, KRTAP12-3, ADPRHL1, SCAF11, ENDOV, STAM2, RCHY1, B3GALNT2, CHAD,
MT1HL1, RORC, GFRA4, EPS8L3, CYP4A11, LYPD1, FOXP4, TMEM245, CES2, NDN, CIAO2B, SLC25A17, ZFC3H1, EIF2A, RAD50, CES4A, MBTD1, LGI2, SLC51A, ZDHHC19, S100A2, LILRB5, SNUPN, CBX7, CARD10,
KCNK16, CRACR2B, CD81, CIB4, GPR139, NKAPL, PHEX, MOXD1, CRTC1, TIMM23, GPR75, RANBP3, INSYN2A, CFH, MRFAP1L1, PYCR1, RPL15, DACT2, CHTF18, CD5, CASZ1, PACC1, KCNV1, DNAJC28, PRRX2,
SCAF1, ZNF883, LRRC72, MYL10, LRRC7, BRME1, ANKDD1A, PCP2, VSIG10L, ZDHHC11B, GOLGA6L2, PHLDB3, IKBKG, DSG1, PARP6, HEYL, PDSS2, CNRIP1, SCT, FIRRM, CUTA, ZFHX2, THTPA, TUBA1B, WBP2,
NPIPB15, STX6, SPC24, FAM220A, SUDS3, SMIM10L3, DBH, GTPBP4, RNASE1, RTBDN, MOGAT2, RASD2, VPS29, CHMP4C, ZNF746, FCN1, GOLGA8G, CIB3, ZG16, ZNF550, DOK7, STX17, ABRA, RAB26, TULP2,
DMRTC1, TEX13B, CKM, ERGIC3, OIP5, TMEM25, MT4, WNT10A, NEIL2, SMPD2, PSD4, APOBEC3F, KIAA1191, MDGA1, FAN1, BRINP2, GSAP, EIPR1, RRP36, LOC390937, PDHX, AURKA, PIGO, TTC31, FAM167A,
HLF, VWA1, HHIP, MAZ, FLOT2, KLF10, CLDN5, SLC24A1, INTS14, SYT12, CLDN4, GPR37L1, RCAN2, STRBP, COL2A1, B3GLCT, ADA2, ACAP1, LYG2, PSG8, PLCH1, EDAR, STRC, KCNAB3, CGB7,
ZNF7, CARD9, MAP2K1, TIPIN, TUBB2A, GUCA2A, KIAA0319L, TJAP1, UMOD, NCDN, GINS2, NRTN, CPTP, PPIL2, INTS11, DERL3, FN3K, PGA3, CCDC186, KCNS1, USP33, MLLT3, CAPN9, FDXR, PTPRA,
BEND5, DLGAP2, XTBD1, NRROS, NPPC, SLC27A2, ATP13A2, HPD, ZNF165, FZD4, KLK15, DBN1, S100A4, S100A3, BTN3A3, USP15, GADD45B, IL17REL, CDKN2D, SAMD8, AKR1B10, FGGY, RIPK4, COL26A1, TBCC,
RNF166, CTU2, ARID5A, MEPCE, CBY3, ABLIM1, TREH, FTH1, PLEKHG6, MRLN, SYK, GLRX5, SCOC, CCR1, CIMAP1B, LCN8, DSCAML1, LZTFL1, PDZD2, RSAD2, FARSA, PDRG1, PAK1IP1, PTPN5, FAM90A26,
SPSB3, SPSB1, VN1R4, TSPAN13, GABBR2, TIPE2, TNFAIP8L2-SCNM1, KLHL23, PPP1R1B, MARCHF6, SORT1, HNF1A, SAXO3, JAZF1, PTPRCAP, OMP, ZMYM6, SMIM40, SLC12A8, CALM2, MAP6, SHISAL2B, HDAC7, NKRF, DHCR24
